Organism: Bos taurus
Source: Gene Ontology annotations
Aspect: cellular component
Evidence codes: IEA electronic annotation

Genes annotated directly (1):
- NXT1: part of, IEA

GO term: nuclear RNA export factor complex
A protein complex that contains two proteins (know in several organisms, including Drosophila, as NXF1 and NXF2) and is required for the export of the majority of mRNAs from the nucleus to the cytoplasm; localized in the nucleoplasm and at both the nucleoplasmic and cytoplasmic faces of the nuclear pore complex; shuttles between the nucleus and the cytoplasm.
Identifier: GO:0042272
Synonyms: Mex67-Mtr2 complex; NXF1-NXT1 complex; TAP-p15 complex
Parent terms: is a nuclear protein-containing complex
